Transcription factor: ZNF286B (zinc finger protein 286B (pseudogene))
Species: Homo sapiens
Database: ChEA3 tissue library, adipose
Content: genes co-expressed with the factor in samples of this tissue

Co-expressed genes (300):
TBR1 SLITRK5 HAUS5 GRIN2A ERCC4 GRM3 LLNLF-187D8.1 PIGR SUZ12P1 VDAC1P8 CEP41 EFCAB11 ZNF578 GINS4 PCSK6 ALG14 GDPGP1 RSRC1 ZNF70 PGBD4 RAD52 SYT12 SPATA17 MTTP ZNF527
MARVELD3 STRIP2 SHOX TRIM72 CDH7 FAM234B KCNMB1 RIPPLY3 MS4A10 SLC15A1 ZNF268 RPS2P45 ZNF284 KIAA1210 CELF4 ZNF66 RAD51C RP11-473P24.2 RP4-569D19.5 RP11-93O17.2 PCNX2 PCDHB1 PAK3 ADH6 FAM110B
HMGN1P14 RP11-628J14.1 GJD2 RP11-334E6.2 GPR35 UBTFL9 RPS3AP46 BCDIN3D SPATA4 PARD6B RP11-350G24.2 CPEB1 AFMID RP11-480O10.2 PCDHB9 RP11-38O23.4 COA6 TOX4 MOGAT3 ASB15 ZNF570 LRRC37A CTD-2062F14.2 TNFRSF13C RP5-994D16.11
INTS6 OSBPL6 LRRC69 ZNF100 AC091493.1 ZNF280B RP11-43P5.1 CCR4 ACSL6 CNKSR2 SYT14 LRRC4C PRRT2 SKIDA1 GPR85 CELF5 CD47 MYO15A PITX1 PXMP4 SRCIN1 RGS9 CTD-2369P2.10 CFAP157 KCNJ3
WNT3 ZSWIM1 CTSLP2 FGF18 SDC3 MIMS1 CNR2 ANK3 TRIM59 ANKS1B TIMM50 TIAL1 WDR31 RPGRIP1 ZNF414 MIR1915HG CDC42SE1 PPIL6 RND2 HINFP EMX2 AC073055.2 PIGX SLC30A7 NCALD
DNMT3A SHISA2 MMACHC HNF1B ZNF546 ELAVL3 ACVR2A GBP1P1 DCLRE1C KAT7 CCNI2 STK31 GPATCH2 BTBD9 ZNF836 NPFFR1 MPZL3 KXD1 METTL2A RIC3 CYCSP35 ZNF688 PPM1N CYP1A2 GABBR2
LANCL3 PPIAL4G SLC26A4 TBC1D7 CDKL1 AMER3 PDZD7 NUDT6 HEPACAM MYOG SLC60A2P1 EFR3B ZBTB20 BMPR1B CACNA1A BTBD7P1 RUNX3 MEMO1 SLX4IP DPF3 TRIM41 SLC41A2 GEMIN6 ZNF333 CCDC180
PTGIR ZNF652 AC000367.1 B3GAT2 EGLN3 KCNMB4 FGF8 VRK3 SRSF6 CPNE5 ONECUT2 MIA2 RNASEH2B C16orf54 PDGFA SENP2 RP11-229P13.2 OCLN NAALADL2 KBTBD7 NMD3 ARID3A NTNG1 MRPS23 PRRG3
SFI1 MYO3B STXBP4 SLC25A48 SYCP3 RP11-217O12.1 WDR36 RP11-617J18.1 SAMD12 RBM41 GPR157 DPP6 SLC3A1 GCNT4 IL5RA MARVELD2 EYA1 NPAS3 CD3G SERAC1 U2AF1L4 SULT1A1 SHROOM1 CHST5 RP11-354K4.1
APOBEC3D ZNG1E MAFF SCUBE1 DNASE1 MIR9-1HG PPARA HDAC9 EPPK1 RAD54L2 ZDHHC2 RBM23 PAX1 PLCE1 SCYL3 FANK1 FAM76A NCAM1 MIXL1 EEF1A1P14 RP11-503N18.5 MON1B PAQR7 SAG FAM110D
PIAS2 MYO9A MTHFD2P1 CNNM2 KCNJ15 FBXO21 SRGAP1 SLC17A8 ATP1B2 ZBTB8B HACE1 TRIM38 USP49 DCUN1D3 COMMD4 LIPH SLC25A45 TTC39C TTLL5 CDIN1 RP11-113I24.1 KLLN KSR2 PCDH17 TMEM144
RAB12 KAT8 CEBPZOS METTL9 WDR43 ZNF506 PLEKHA3 CACNG2 NT5DC3 ANO5 B4GALT1 PRLHR AL513523.1 AL513523.2 DR1 CD226 ASAP1 CAMK2B FANCD2 SCRG1 PAX5 RAP2C SUSD6 KICS2 TNFSF13B
